Organism: Nakaseomyces glabratus CBS 138
Source: Candida Genome Database phenotype annotations

Genes whose perturbation gives this phenotype (5):
- CNB1 (calcineurin regulatory subunit B): null, haploid, classical genetics PMID:23382685
- CRZ1 (DNA-binding transcription factor CRZ1): null, haploid, classical genetics PMID:23382685
- ERG6 (sterol 24-C-methyltransferase): null, haploid, classical genetics PMID:36047961
- IRE1 (bifunctional endoribonuclease/protein kinase IRE1): null, haploid, classical genetics PMID:23382685
- SLT2 (mitogen-activated serine/threonine-protein kinase SLT2): null, haploid, classical genetics PMID:23382685

Phenotype: resistance to chemicals: decreased (L-1,4-dithiothreitol)
Parent terms: is a resistance to chemicals: decreased
